Gene list: PMC6770077 F1
Species: Homo sapiens
Database: Enrichr library PFOCR Pathways 2023
Study: PMC6770077
Set type: genes read from a pathway figure of a published paper
Resource: https://pfocr.wikipathways.org/

Genes (11):
MTOR LEPR ADIPOR1 SLC31A1 IGF1R IGF1 IRS1 IL6R INSR IL6 ADIPOR2
